# gonadotrophin-releasing hormone neuronal migration to the hypothalamus (GO:0021828)

Organism: Mus musculus
Source: miEAA, GO Annotations indirect mature

microRNAs (48):
mmu-let-7b-5p, mmu-miR-1195, mmu-miR-1199-5p, mmu-miR-124-3p, mmu-miR-139-5p, mmu-miR-146a-5p, mmu-miR-146b-5p, mmu-miR-149-5p, mmu-miR-15a-5p, mmu-miR-1894-3p, mmu-miR-1b-5p, mmu-miR-200a-3p, mmu-miR-223-3p, mmu-miR-23a-3p, mmu-miR-23b-3p, mmu-miR-24-3p, mmu-miR-297b-3p, mmu-miR-3076-5p, mmu-miR-3082-5p, mmu-miR-3089-5p, mmu-miR-3104-3p, mmu-miR-329-3p, mmu-miR-340-5p, mmu-miR-343, mmu-miR-344d-3p,
mmu-miR-344e-3p, mmu-miR-3473c, mmu-miR-362-3p, mmu-miR-410-3p, mmu-miR-466a-3p, mmu-miR-466b-3p, mmu-miR-466c-3p, mmu-miR-466d-3p, mmu-miR-466e-3p, mmu-miR-466f-3p, mmu-miR-466i-3p, mmu-miR-466l-3p, mmu-miR-466m-3p, mmu-miR-466o-3p, mmu-miR-466p-3p, mmu-miR-467g, mmu-miR-5122, mmu-miR-5135, mmu-miR-665-3p, mmu-miR-692, mmu-miR-700-3p, mmu-miR-759, mmu-miR-764-5p
